Organism: Homo sapiens
Source: GenCC gene-disease validity submissions

Genes (2):
- ASPH (aspartate beta-hydroxylase): moderate (autosomal dominant, PanelApp Australia) PMID:35697689
- RYR1 (ryanodine receptor 1): supportive (autosomal dominant, Orphanet) PMID:20301325

Disease: malignant hyperthermia of anesthesia
Identifier: MONDO:0018493
